GO term: plus-end kinesin complex
Species: Sus scrofa
Database: Gene Ontology annotations
Description: Any complex that includes a dimer of molecules from the kinesin superfamily and any associated proteins, and moves towards the plus end of a microtubule.
Identifier: GO:0005873
Parent terms: is a kinesin complex
Aspect: cellular component
Evidence codes: IEA electronic annotation

Genes annotated directly (1):
- BORCS5 (BLOC-1 related complex subunit 5): colocalizes with, IEA
